Gene list: ChIP_SIN3A_21632747
Species: Homo sapiens
Database: Harmonizome dataset ESCAPE Omics Signatures of Genes and Proteins for Stem Cells
Study: PMID:21632747
Set type: PubMedID
Association: gene-PubMedID associations by PubMedID of publication reporting gene signature
Measurement: association by data aggregation

Genes (1120):
ATXN7L2, CENPT, HEBP2, MYCN, MBLAC2, TRMT112, RRM2, ICAM5, AP3B2, IDH2, SLC43A2, MAN2B2, CBX3, PIGY, RIN1, PTRH1, ANKRD6, MIR1199, FEN1, GOLGA8A, LSS, VPS33A, GRM2, KCNC3, ZNF689,
PRIM2, CGGBP1, E2F2, CACNA1B, NDUFAF3, GINS2, GLRA1, CTDP1, SSH3, KLF2, EFCAB6, DPP3, MTF1, JTB, PSMB2, ZNF274, B3GNT9, SCD, HNRNPF, PHF21B, DDX39A, PRDX1, HGH1, STARD10, ODF2,
LHX2, TNFRSF19, E2F8, RBM39, ADGRE5, PPARGC1B, YWHAZ, ARMC5, TMEM221, RAB6A, HES3, FBXW9, PASK, ZNF616, EDEM2, DRC5, ACD, SDF2L1, CBFB, JPH4, ATP5MF, MIR23A, RIMS2, ISYNA1, NSUN3,
SMU1, ZNF2, IGSF9, CACNG2, NUDT2, DEF6, SCD5, TTC12, ITSN2, CDH1, GET4, SLTM, MOK, SLAIN2, MECR, SKOR1, UBE2Q1, CCDC30, MIR181C, MDC1, PIGG, TIMM22, HDDC2, TAS1R3, AKTIP,
MPIG6B, SELPLG, ZBTB7B, RWDD1, RAMP2, FAM161B, NUP93, DCPS, MRPL12, VPREB3, RHBDL3, AACS, LRBA, FAHD1, OSBP, ITM2B, REX1BD, STAT1, YARS1, AIMP2, CHRNB2, FBRSL1, SLC2A8, DLGAP4, NANS,
PAFAH1B3, CLPP, COX14, RABL2A, CHTF18, FAM110A, DDX55, TMEM203, CCDC57, IFI30, KCNH2, NPDC1, ATP6V0D1, SLC47A1, CCIN, AP5Z1, BPTF, DEDD2, TUBB3, CTXN2, TRMT61A, AP4E1, METAP1D, KCNS2, PDCD11,
SMIM17, DIABLO, CCNG2, PRRC2B, KIDINS220, KCTD9, GINS3, ZC3H8, NDUFV1, EAF2, NADK, CPE, SLC25A16, CFAP20, SEMA5B, SWSAP1, DDIT3, IMP3, RAB8A, MRNIP, ERICH1, NR4A1, MKRN1, BEGAIN, AFG2A,
MAU2, NEUROD4, HADHB, TBC1D19, TIMM29, DNAL1, CBARP, BICDL1, ISCA2, MYO1G, PEX3, DIS3, KLHL7, ACAP3, FTL, HOXC13, ARF3, MMP24, DPF1, AP3M2, PURA, NELFE, ADCK2, TEX14, SLC29A4,
IFT52, NME1, MORN4, ZNF628, PKP4, ICAM1, MYO9B, ABR, C22orf23, HMGCL, ALMS1, VGF, TAF1B, SRM, CIP2A, APLF, RECQL5, FOXJ1, GOLGA1, PAXX, RRN3, AGO1, TCL1A, RAB3A, NOP2,
RNF14, MDK, ULK3, LYST, SBF2, ARMH3, SOAT2, ABCF1, CPEB4, TIMM10, RPL11, PCSK4, DUSP18, LIMA1, PRMT1, LAMC1, CIB1, DDX28, MAPK8IP2, LZTFL1, PUM3, MAP3K10, CRIPT, LRRC59, PDGFB,
LRRC61, TUSC2, PCLO, WDR18, SEC14L1, PIM1, SELENOS, ZMYND10, FN1, HERC1, LRRIQ1, ARC, MTERF2, PPP4R3B, HMOX1, SPHK2, CCNO, SSNA1, CACNA1A, NCAM1, AGPAT5, RPLP0, PIGV, GNPTG, ELOVL6,
CCDC180, JUND, CIMAP2, RALBP1, GARIN5A, CASTOR1, GBF1, SPRED2, BBC3, TMEM69, IQSEC3, FBXL16, NOTCH2, HAPLN4, SLC45A3, BOP1, ALAD, CMTM4, NPEPL1, ADGRL1, DYNC2LI1, TTF1, C16orf46, FBL, MIPEP,
MYDGF, ZNF706, YDJC, TMEM115, VCPIP1, USP2, LACTB, TFEB, ABCC4, SNX1, IER2, SCN3B, PIAS4, TRIM66, GFOD2, KAT2B, QTRT1, SMPD3, CKAP2L, COXFA4L2, PPCS, XPNPEP1, CIRBP, TANC1, NOVA2,
DOLPP1, CDK11B, RBL2, NOB1, ANKHD1, SSBP4, LBR, EEFSEC, MNAT1, USF1, FREY1, SEMA4B, ARHGAP42, OSBPL7, PKM, TMEM43, GOLGB1, DVL2, WDR48, SCRT1, ACTR6, SLC61A1, ELFN2, PISD, HSPBAP1,
TFB2M, TM9SF3, UTP11, CIAPIN1, SRP19, PDGFC, CSPP1, SOX18, MAFF, ZNF324, CTSL, MICU1, TTC39B, TSPAN4, NQO1, CSRP2, MAP4K5, GAL3ST1, OTUB1, VKORC1, TMEM208, SHFL, MYO9A, SCAF11, C1orf159,
MYADML2, CFDP1, CNDP2, PIERCE1, FHAD1, FCGR1A, CAPZB, THOC1, BAX, PRORP, ZFYVE1, RBKS, HIPK1, ZNF398, EIF4A3, HPS5, FAAP24, TRAPPC9, PRSS27, DDX27, CDK12, AHNAK, ZNF14, LONP2, APPL1,
MRM3, SPOUT1, SPRY2, ENDOV, HAUS5, FUZ, CEP89, OTUD3, NLRC5, RSPRY1, MTCL3, PPP1R15B, MIR9-1, ZNF566, POC1A, NAGK, NUP188, COG7, B3GNT2, OSTM1, MKS1, POLR3G, HGS, ALDH2, SH3PXD2A,
DDX51, CMSS1, RPGRIP1, PAK4, PTGER1, KIF3A, IRF2BPL, B9D1, TMEM126B, PPP1R16A, LOC101928991, ERO1A, COA5, VSTM2L, STMN3, SVOP, YIF1A, BTBD7, FHOD1, SNAP25, C2CD5, POLR1C, MTNAP1, SPRED3, GPR158,
PRKAB2, TRIAP1, UCN, ARMC3, ZFPL1, CTIF, ACACA, NUBP2, ZBED5, FLCN, RAB34, LAG3, SASS6, PATL1, CLTC, NUDT13, ZNF768, TXNDC17, FARSB, CMTM3, TBKBP1, CLIP2, PARP3, CFAP298, FCHO1,
GCLC, GAPDH, ZBTB7A, NEUROD1, TAF12, NFE2L1, PRMT2, SMIM7, HLA-A, CHAF1B, CA4, CCNC, KIF9, RAB28, GLRX, IER3, MARK3, GPATCH1, HELZ, HROB, CABP1, SYT7, KCNK9, VCPKMT, PHKG1,
TYRO3, RHCG, MED11, KCNQ2, TBC1D14, ALDOA, IPPK, CDC42BPB, ZBTB22, PLET1, NUCLEOLIN, GLI1, RPS18, BBS2, RPH3A, CRTC1, INTS4, CCAR2, SLC39A6, MIR3065, GTF2H3, TSPYL1, TBC1D22A, ZFAND2A, C9orf78,
MIR762, ZBTB40, SRRM4, OGFOD2, MAPRE2, UNC13A, ADGRF3, ZNF319, USPL1, RNF185, EEF2K, ZNF688, EPG5, FOSL1, RPUSD2, TXN2, CIAO2B, CELSR3, DYNC2I2, OSBPL9, NAIP, CTNNBL1, NAV1, MVB12A, TSLIG3C,
MPV17, ZRSR2P1, ANKRD35, PHYHIPL, EBNA1BP2, KEAP1, DDX39B, TGIF1, WDR31, TENT4A, GAR1, GMFB, GET1, SLC12A9, JOSD2, HYDIN, CBR4, INSL3, RFX1, PEX16, ATP4A, POFUT2, CMTR1, SPCS1, PXYLP1,
RIOX2, C12orf43, DISP2, DYNLRB2, PFKFB3, POC5, KDSR, TRAPPC4, PGPEP1, PDPK1, AKAP8L, VPS35, CNGB1, ANXA7, TK1, DISP3, TMEM216, B3GALT6, PTGES2, PACSIN1, LGALS3, NPTX1, CTDSP1, CPLX3, SPIRE2,
GOT2, ANAPC10, BTBD9, AXL, DENND4B, HMCES, CHLSN, VRK3, NTSR2, MNT, ZDHHC20, HSBP1, NACC1, TRIM23, FLJ22184, PPIL3, KIF2C, MORN1, UNC5A, PHAF1, FBXL18, DHX33, GRB2, SPICE1, CSRP1,
RMDN3, SNAP29, NYNRIN, IFT122, HEXB, PTPRN2, CCDC63, CYB5B, ARHGEF7, SEC61A1, ELL, SMAD7, DENND2B, GALK1, USE1, DHX8, DNAI7, ZDHHC1, LPCAT4, PIGK, SLC5A5, MRPL52, SMYD5, GABPB2, CCL17,
AP4S1, TRIM71, SLC37A1, NIBAN3, ZNF213, TUT1, SLC18A1, QRICH1, PGAM2, FBXL20, TMEM107, AGTRAP, HASPIN, GNPNAT1, SPTLC1, GPR107, CCDC34, MIR132, HNRNPH3, MATCAP1, RABEP2, ZMYND12, MAN2A2, ARHGEF37, GABARAPL2,
BARHL1, NPAS4, PDS5B, RAB39A, ANKFY1, HEATR3, AMMECR1L, MTG1, PPP1R21, ASIC3, DNAAF2, HABP4, PEX14, SMIM5, LSM1, GTF2E2, HK1, WFS1, CHD9, FADD, MIEN1, CTNNAL1, NRP2, LRP1, SPINDOC,
HEATR5B, SUPT5H, AOPEP, CATSPER2, BCL2L13, MSMO1, KIAA0825, TMEM126A, MYNN, EXOSC7, FEM1A, SEC62, INO80, CLCN3, DDIT4, DTL, SLC38A7, TXNIP, GDF15, VPS53, ARHGAP39, INA, SSH2, CACNG3, FARS2,
TOM1, RABAC1, KMT5B, TUBB6, GLO1, SLC10A7, INSM2, LIN28A, KMT2E, MMAA, TRIM27, NFU1, GIPC1, MC3R, NOC3L, ORC1, FBF1, BBOF1, HMGN2, RNF150, ZDHHC22, KLF16, ZHX1, DOCK4, LSG1,
SUGP1, SAXO6, GABARAP, MRPL55, PSMB10, ITFG1, COMT, MAZ, SULT4A1, AP3D1, DGCR8, INPPL1, TMEM145, EPOP, MED26, PTP4A2, PEX19, PGM2L1, POLD3, CCDC91, HOMER3, NDST1, PTDSS2, LSM10, IMPACT,
B3GNT7, YPEL2, TCP11, COQ5, CPAP, MAP4K4, NOA1, RALGAPB, OTUD4, TBC1D17, BAZ1B, IARS1, SGF29, TCF20, TMEM131L, STAT5A, SNIP1, TSNAXIP1, PUSL1, CSNK2A1, XKR7, GAD2, PGGHG, NRXN2, FKBP15,
MPP2, FAM161A, ARMC7, SHKBP1, G2E3, OTULIN, EMG1, IZUMO4, SNTG1, INSIG1, IFT88, BTBD19, SLC17A9, TAF10, AP2M1, CD302, SF3B2, CDS1, MGA, ARPC1B, SIPA1, ANKRD12, VMAC, ABHD8, WDR4,
CCDC124, CDCA2, SLC22A25, TTK, DLGAP3, RTN2, TRAF5, TTC3, NR2F6, GCSH, PDP1, ABHD6, EFHB, SNORD37, DNAJC16, SUMF1, RRM1, UBXN10, MFSD11, AFMID, LRP4, KMT5A, LUC7L, AGL, KXD1,
PFN2, C6orf120, ANKLE1, MARS2, USP4, RNASEH2A, FBXO2, SCG3, SREBF1, ANO8, RAB3GAP1, KMT2A, RPP40, KCNB1, FZD5, GATAD2A, SNX8, SOD2, KCNH4, NPM3, GOLGA7B, CYB5D2, TAF8, COG2, STK16,
DNAJA2, BCDIN3D, USO1, LIPH, NR4A3, SLC38A1, RUNDC3A, VANGL1, TTLL9, TFIP11, GPN2, EMC7, USF2, OGG1, SNRPG, PTCH1, IGSF21, PARD6A, PRKACA, RGS20, CELF4, ASPHD1, CAST, ENO4, JUNB,
GRN, TMEM186, AK8, WDR45B, HOOK2, C19orf53, VPS18, HEBP1, NEK2, CCDC13, MADD, ELF3, SNX15, ZNF3, COLGALT1, EFNB3, CTU2, SAP130, TFAM, THAP3, C5orf15, MANBA, ARHGEF1, NAA40, MKLN1,
GOLGA5, UBE3C, SLC39A3, CBX8, ASB1, RAD50, KICS2, CLNS1A, ANO9, ATM, PIK3IP1, GPRIN1, ETFB, CALU, SS18L1, MLLT11, PAK1IP1, CDC50A, NUP133, AAAS, USP22, PRKDC, ELMOD2, RPL17, USP38,
PPM1D, SEMA3F, C16orf54, MIR190A, MOB3C, DPH1, CCNB2, BHLHE23, LDHB, POLR1G, C11orf24, TP53INP1, TMED5, UBE2N, PNMA1, MIMS1, ZNF12, RMRP, AFDN, TRPM3, TTC21A, SIRAL1, SNX30, MANF, MAPK11,
CYLD, SLC35H1, GSPT1, MVD, RAD51, HPS3, TXNDC16, GPATCH4, PCDHB1, ZNF367, NFIX, KLHL2, SLC35E1, TRIM33, TCTA, CDKL2, TMCC1, KMT2C, ANKZF1, SDHC, MCM5, ARRDC1, MIR598, EHD1, CHMP4B,
SLC22A12, SIPA1L3, NPPB, PPP2R2B, GCC2, NARS2, SRR, SKI, ZNF598, ALG3, STMN1, HINFP, CHTF8, ANGPTL4, GCC1, ARRDC2, EID2, OCEL1, LRTM2, NUMA1, PCYT1A, UBN2, ZNF346, FBRS, NEK11,
FRA10AC1, RPS6KA1, PCNT, FOXH1, CHGB, RELL2, LTO1, SMARCA5, NR1D1, SEC23A, KLF1, CFAP263, CRIP2, CCPG1, CEP70, NAGPA, SLC35F4, EXOC3, CCNE1, FAM163B, AHI1, ATRAID, EML2, CREBRF, NEK4,
TAF5, DNAAF4, ACER2, LRRC24, COX7A1, DENND5B, SCFD2, HCN2, ARPC2, KLC2, GSTT2, RRP12, RFC3, FOSB, SAP30, AMDHD2, GALE, CLUH, BST2, ARHGAP33, CPLX1, SLC25A42, FKBPL, PECR, MAST3,
POLH, LATS2, DEPDC1B, MBD6, SACS, OLFML2A, MSTO1, TEX261, COG4, ZER1, TRIB3, SLC75A1, HSPA8, APMAP, PGLS, LETM2, DYNC1LI2, CFAP69, ABCC10, CHERP, ATOSB, SPATA6, ASNSD1, PPA1, FBXL12,
STXBP5L, COMMD1, REST, SIGMAR1, MAP1B, WDR90, APLP1, BEST2, TMEM121, BAD, MRPL45, PTK7, IMP4, TCTN1, RTEL1, TSLIG3A, CHGA, MCRIP2, CFAP184, DHX15
